COMMD4 (Homo sapiens): relations recorded in curated interaction databases

COMMD4 interacts with ANLN (BioGRID) [PMID 31586073]; APEX2 (BioGRID) [PMID 35271311]; ARGLU1 (BioGRID) [PMID 35271311]; ARHGAP17 (BioGRID) [PMID 26344197]; ARHGDIA (BioGRID) [PMID 26344197]; ATP6V1D (BioGRID) [PMID 26344197]; BMI1 (BioGRID) [PMID 35271311]; BUB1B (IntAct/BioGRID) [PMID 21988832]; CCDC22 (IntAct/BioGRID) [PMID 23563313, 26186194, 26496610, 28514442, 33961781, 35271311 and 1 more]; CCDC93 (IntAct/BioGRID) [PMID 25355947, 26186194, 28514442, 33961781, 35271311, 37172566]; CCDC97 (BioGRID) [PMID 35271311]; CDK11A (BioGRID) [PMID 35271311]; CDK19 (BioGRID) [PMID 22939629]; CENPJ (IntAct/BioGRID) [PMID 26638075]; CHERP (BioGRID) [PMID 35271311]; CIT (BioGRID) [PMID 31586073]; CNKSR3 (BioGRID) [PMID 33961781]; COMMD1 (IntAct/BioGRID/HPRD) [PMID 15799966, 23563313, 26186194, 26344197, 28514442, 33961781 and 2 more]; COMMD10 (IntAct/BioGRID) [PMID 26186194, 28514442, 33961781, 35271311, 37172566]; COMMD2 (IntAct/BioGRID) [PMID 26186194, 26344197, 28514442, 33961781, 35271311, 37172566]; COMMD3 (IntAct/BioGRID) [PMID 26186194, 28514442, 30833792, 33961781, 37172566]; COMMD5 (IntAct/BioGRID) [PMID 26186194, 26344197, 28514442, 33961781, 35271311, 37172566]; COMMD6 (IntAct/BioGRID) [PMID 22939629, 26186194, 28514442, 33961781, 35271311, 37172566]; COMMD7 (IntAct/BioGRID) [PMID 26186194, 28514442, 33961781, 35271311, 37172566]; COMMD8 (IntAct/BioGRID) [PMID 26186194, 28514442, 32296183, 33961781, 35271311, 37172566].
COMMD4 interacts with COMMD9 (IntAct/BioGRID) [PMID 26186194, 28514442, 33961781, 35271311, 37172566]; COX20 (BioGRID) [PMID 26186194]; CWF19L2 (BioGRID) [PMID 35271311]; DCAF15 (BioGRID) [PMID 31452512]; DDX6 (BioGRID) [PMID 26344197]; DENND10 (IntAct/BioGRID) [PMID 26186194, 28514442, 33961781, 35271311]; DHX15 (BioGRID) [PMID 35271311]; E2F6 (IntAct/BioGRID) [PMID 26186194, 27705803, 28514442, 33961781]; ECT2 (BioGRID) [PMID 31586073]; EXOSC2 (IntAct/BioGRID) [PMID 26186194, 28514442]; EXOSC4 (BioGRID) [PMID 26186194]; GGT7 (BioGRID) [PMID 33961781]; GPATCH2 (BioGRID) [PMID 35271311]; H2AC4 (BioGRID) [PMID 33875784]; H2AC8 (BioGRID) [PMID 33875784]; H2BC3 (BioGRID) [PMID 33875784]; HNF4A (BIND) [PMID 14988562]; HTT (IntAct/BioGRID) [PMID 25959826]; IMMP1L (IntAct/BioGRID) [PMID 31617661]; IMMP2L (IntAct/BioGRID) [PMID 31617661]; ITPR3 (BioGRID) [PMID 35271311]; KIF14 (BioGRID) [PMID 31586073]; KIF20A (BioGRID) [PMID 31586073]; KIF23 (BioGRID) [PMID 31586073]; L3MBTL2 (IntAct/BioGRID) [PMID 27705803].
COMMD4 interacts with MCMBP (BioGRID) [PMID 26344197]; MTREX (BioGRID) [PMID 35271311]; MYC (BioGRID) [PMID 30415952]; NFKB1 (IntAct/BioGRID) [PMID 15799966]; NPEPL1 (BioGRID) [PMID 26344197]; NR2C2 (BioGRID) [PMID 30463901]; NUP62 (BioGRID) [PMID 33961781]; ODAD1 (BioGRID) [PMID 33961781]; ODAD3 (BioGRID) [PMID 26186194]; OFD1 (IntAct/BioGRID) [PMID 26638075]; OR13G1 (BioGRID) [PMID 33961781]; PACSIN3 (BioGRID) [PMID 35271311]; PCM1 (IntAct/BioGRID) [PMID 26638075]; PDE4DIP (IntAct) [PMID 21569246]; PFDN4 (BioGRID) [PMID 26344197]; PFKM (BioGRID) [PMID 26344197]; PFKP (BioGRID) [PMID 26344197]; POC1A (IntAct/BioGRID) [PMID 26638075]; PRC1 (BioGRID) [PMID 31586073]; PSPC1 (BioGRID) [PMID 35271311]; RAD23B (BioGRID) [PMID 26344197]; RBM17 (BioGRID) [PMID 35271311]; RBMX2 (BioGRID) [PMID 35271311]; RELA (IntAct/BioGRID) [PMID 15799966]; RELB (IntAct/BioGRID) [PMID 15799966].
COMMD4 interacts with RET (BioGRID) [PMID 26638075]; RNF40 (BioGRID) [PMID 33875784]; RPSA2 (BioGRID) [PMID 33961781]; RSRC1 (BioGRID) [PMID 35271311]; SCLT1 (IntAct/BioGRID) [PMID 26638075]; SF3B1 (BioGRID) [PMID 35271311]; SF3B2 (BioGRID) [PMID 35271311]; SPACA1 (BioGRID) [PMID 26186194]; SRSF6 (BioGRID) [PMID 35271311]; SSRP1 (BioGRID) [PMID 35271311]; STMN2 (BioGRID) [PMID 33961781]; SUB1 (BioGRID) [PMID 35271311]; SUGP1 (BioGRID) [PMID 35271311]; SULT1A1 (BioGRID) [PMID 26344197]; SUPT16H (BioGRID) [PMID 35271311]; TBCD (BioGRID) [PMID 33875784]; TFDP1 (IntAct/BioGRID) [PMID 26186194, 27705803, 28514442, 33961781]; TFDP2 (BioGRID) [PMID 33961781]; TIPRL (BioGRID) [PMID 26344197]; TP53RK (BioGRID) [PMID 26186194]; TRIM25 (BioGRID) [PMID 26344197]; TRIM72 (BioGRID) [PMID 33961781]; TRMT1 (BioGRID) [PMID 35831314]; TSHR (BioGRID) [PMID 33961781]; TUBA1A (BioGRID) [PMID 33961781].
COMMD4 interacts with U2SURP (BioGRID) [PMID 35271311]; UCHL5 (BioGRID) [PMID 26344197]; VPS26C (IntAct/BioGRID) [PMID 26186194, 28514442, 33961781, 35271311]; VPS29 (IntAct/BioGRID) [PMID 28514442, 33961781, 35271311]; VPS35L (IntAct/BioGRID) [PMID 26186194, 28514442, 33961781, 35271311, 37172566]; WDR73 (BioGRID) [PMID 35831314]; YTHDC1 (BioGRID) [PMID 34048709]; ZHX1-C8orf76 (BioGRID) [PMID 33961781].
COMMD4 is in a complex with CCDC22 (IntAct/CORUM) [PMID 14681455, 15799966, 25355947, 28544880, 34943955]; CCDC93 (IntAct/CORUM) [PMID 14681455, 15799966, 25355947, 28544880, 34943955]; COMMD1 (IntAct/CORUM) [PMID 14681455, 15799966, 25355947, 28544880, 34943955]; COMMD10 (IntAct/CORUM) [PMID 14681455, 15799966, 25355947, 28544880, 34943955]; COMMD2 (IntAct/CORUM) [PMID 14681455, 15799966, 25355947, 28544880, 34943955]; COMMD3 (IntAct/CORUM) [PMID 14681455, 15799966, 25355947, 28544880, 34943955]; COMMD5 (IntAct/CORUM) [PMID 14681455, 15799966, 25355947, 28544880, 34943955]; COMMD6 (IntAct/CORUM) [PMID 14681455, 15799966, 25355947, 28544880, 34943955]; COMMD7 (IntAct/CORUM) [PMID 14681455, 15799966, 25355947, 28544880, 34943955]; COMMD8 (IntAct/CORUM) [PMID 14681455, 15799966, 25355947, 28544880, 34943955]; COMMD9 (IntAct/CORUM) [PMID 14681455, 15799966, 25355947, 28544880, 34943955]; DENND10 (IntAct) [PMID 14681455, 15799966, 28544880, 34943955]; VPS26C (IntAct) [PMID 14681455, 15799966, 28544880, 34943955]; VPS29 (IntAct) [PMID 14681455, 15799966, 28544880, 34943955]; VPS35L (IntAct/CORUM) [PMID 14681455, 15799966, 25355947, 28544880, 34943955]; WASHC1 (CORUM) [PMID 25355947]; WASHC2C (CORUM) [PMID 25355947].